Transcription factor: ZNF20 (zinc finger protein 20)
Species: Homo sapiens
Database: ChEA3 tissue library, colon
Content: genes co-expressed with the factor in samples of this tissue

Co-expressed genes (300):
FNBP1P1 PRSS40A AIPL1 UQCRHL PRSS27 LCTL AL049794.1 AC010886.2 NUDT19 OLA1P2 CCNB3P1 TUBD1 TRAPPC2 LRRC36 ATP5MGL PCDHA10 GRK4 CD300LG CATSPER2P1 PDILT INGX CCDC27 ELOCP33 MTHFD2P1 RP11-310N16.1
OR1AB1P AC110926.4 RP11-820K3.3 AC074019.2 ZNF557 ZNF563 NUDCD2 RP11-687F6.4 LAMB4 ZNF766 RPS20P22 ARHGAP42P5 CCDC144CP H3P16 LYRM7 MOBP PABPC1P11 POLN HARBI1 HSPB9 KLB TCERG1L FAM221B ANKRD45 GOLGA6L22
PRMT8 ZNF713 RP11-570L14.1 E2F3P2 MYCBPAP RP4-612B15.2 PHAX KB-1980E6.2 LRRC37A7P ZNF426 TAF1L PSPN HDIP1 SEC22A RPL7P41 CYP3A43 BP-21201H5.1 LINC03042 RP11-1348G14.1 RP11-648O15.1 RP11-791G16.2 AC092933.4 LPO PGBD4 RP11-124D2.7
TMEM68 ZNF430 CH17-60O17.11 IGHVII-44-2D CEP76 AC004453.8 ZNF554 KCNRG RP11-1016B18.1 PIGH TSPAN10 ZNF674 PCDHB9 SMPD4P1 AL354828.1 RPLP0P2 HMGB1P39 DAND5 FBXO43 SLC36A2 GSDMA RP11-74M13.4 SLC22A20P RPS6P20 PPP1R27
P2RX5-TAX1BP3 ZNF157 CTC-543D15.1 PDE12 COX18 VWA5B1 RP11-58E21.1 CTD-2521M24.4 CYP1A2 ZNF620 RPL32P33 CTD-3105H18.14 PRXL2C KCNG4 RP11-428G5.7 ZNF714 AL360294.1 PCDHGA6 PSMD10P2 PSMD9 DDX50P1 AC025335.1 SLC52A1 EFCAB12 MTO1
MTND1P10 KIRREL3 SYCP1 CTD-2245F17.3 EXOSC6 KCTD6 ZNF726 SPACA9 OTUD6A RHD PDCD6IPP2 NOX5 MTPAP TAF8 KRT8P24 AC016712.2 PHAF1 RP11-247I13.3 DHODH TM2D3 GAPDHP44 KIAA2012 ZNF669 ZNF665 ETFBKMT
RPL21P135 DNAL1 ABCA13 ANKRD62 ZNF66 TRIM73 CRX CTD-2542C24.2 CTC-281F24.3 MYL12BP2 KRT18P68 GEMIN6 DSTNP2 RBM22P2 BNIP3P28 SLC22A11 EEF1A1P25 ZNF543 STMND1 RP11-378G13.2 PCYT1B RPL29P25 RP11-231P20.2 ZNF738 ZSCAN2
CA5B MAP1LC3C RP11-543B16.1 IGHVII-20-3 ODAPH CA5A RP11-390K5.1 RPL21P131 NACA4P SVOP ZC3H8 TRDMT1 SAG ZNF639 BEND2 OLAH CDHR3 RPL9P32 LCA5L S1PR2 NANOG NOL9 RP11-824M15.3 BMS1P16 ZNF850
RD3 SLC19A4P ZBTB8A SPATA31C1 SLC26A8 FAUP1 ZNF431 TRUB2 NPFFR1 ZIK1P1 NUBPL AL353898.1 AC004813.1 DCAF13P3 ZNF169 ZNF681 CFAP74 ZNF90 CTD-2547L16.3 HNRNPA1P40 GAPDHP76 RP11-193H5.2 PDP2 IRGQ RPL5P32
ZNF843 FBXW10 ZNF382 RPL15P20 RPL5P24 GMEB1 MORN4 RP13-585F24.1 RPS15AP1 ZBTB8B AC006386.1 AC012005.1 BRDT COA8 POU5F1B THAP6 DDX25 SLC60A2 RGR ASB11 MFSD2B AC144530.1 ZNF546 NME7 HAP1
RPS7P10 RPS18P9 ADRA1A TRMT9B RP11-40H20.5 ANXA2P3 ZNF788P LRRC34 ZNF329 ZNF70 RNF222 LINC02210 MLANA AC104843.3 DSTYK RPL21P116 CRPPA RP11-624J6.2 ZNF844 ZNF765 HSPA9P1 HYPK RP1-273G13.1 ARSK SLC25A5P4
DYNC2LI1 CA14 TMEM116 C12orf60 AC005176.2 CPT1C CDH18 DRC12 RP5-859M6.1 RPL5P30 ZNF283 HNRNPA1P3 ERCC4 HSPA4L KCTD19 ZNF716 DNAJC28 RPL10AP6 ACTBP8 RIMS2 WDR17 XPNPEP3 CTC-505O3.1 LRRC57 ZNF284
